GO term: protein insertion into ER membrane
Species: Saccharomyces cerevisiae S288C
Database: Gene Ontology annotations
Description: The process that results in incorporation of a protein into an endoplasmic reticulum (ER) membrane. It depends on specific topogenic sequences of amino acids that ensure that a protein acquires the proper orientation during its insertion into the ER membrane.
Identifier: GO:0045048
Synonyms: integral ER membrane protein localization; integral ER membrane protein positioning; localization of protein in ER membrane; positioning of protein in ER membrane; protein insertion into endoplasmic reticulum membrane; protein-endoplasmic reticulum insertion
Parent terms: is a protein insertion into membrane; part of endoplasmic reticulum organization; part of protein localization to organelle
Child terms with annotated genes: protein insertion into ER membrane by stop-transfer membrane-anchor sequence (7); tail-anchored membrane protein insertion into ER membrane (7); multi-pass transmembrane protein insertion into ER membrane (1)
Aspect: biological process
Evidence codes: HGI high-throughput genetic interaction; IBA biological aspect of ancestor; IDA direct assay; IEA electronic annotation; IMP mutant phenotype

Genes annotated directly (6):
- GET4 (protein GET4): involved in, HGI with GET2 PMID:19325107; HGI with GET1 PMID:19325107; HGI with MDY2 PMID:19325107; IEA; 1 more
- GET3 (guanine nucleotide exchange factor GET3): involved in, IDA PMID:21866104; IEA
- GET1 (GET complex subunit GET1): involved in, IDA PMID:21866104; IEA
- MDY2 (Mdy2p): involved in, HGI with GET2 PMID:19325107; HGI with GET3 PMID:19325107; HGI with GET1 PMID:19325107; HGI with GET4 PMID:19325107
- GET2 (GET complex subunit GET2): involved in, IDA PMID:21866104; IEA
- BFR1 (Bfr1p): involved in, IMP PMID:31455610

Complexes and other annotated entities (1):
- GET complex: involved in, IDA PMID:21866104

Further genes annotated to more specific terms (8):
- YNR021W (uncharacterized protein)
- EMC10 (Emc10p)
- EMC3 (ER membrane complex subunit EMC3)
- EMC1 (Emc1p)
- EMC2 (Emc2p)
- EMC5 (Emc5p)
- EMC4 (chaperone EMC4)
- EMC6 (Emc6p)
